# striated muscle cell differentiation

Organism: Xenopus tropicalis
Source: Gene Ontology annotations
Aspect: biological process
Evidence codes: IBA biological aspect of ancestor

The process in which a relatively unspecialized cell acquires specialized features of a striated muscle cell; striated muscle fibers are divided by transverse bands into striations, and cardiac and voluntary muscle are types of striated muscle.

Genes annotated directly (2):
- popdc2 (popeye domain cAMP effector 2): involved in, IBA
- popdc3 (popeye domain containing 3): involved in, IBA

Further genes annotated to more specific terms (48):
- myom1 (myomesin 1)
- mybph (myosin binding protein H)
- mybpc1 (myosin binding protein C1)
- itgb1 (integrin subunit beta 1)
- neurl2 (neuralized E3 ubiquitin protein ligase 2)
- myom2 (myomesin 2)
- tmem182 (transmembrane protein 182)
- myom3 (myomesin 3)
- selenon (selenoprotein N)
- mybpc3 (myosin binding protein C3)
- myorg (myogenesis regulating glycosidase)
- myocd (myocardin)
- ttn (titin)
- pgm5 (phosphoglucomutase 5)
- XB5889096 (myosin-binding protein C, fast-type-like)
- LOC105948415 (muscle M-line assembly protein unc-89)
- alpk3 (alpha kinase 3)
- dock5 (dedicator of cytokinesis 5)
- tnnt3 (troponin T3, fast skeletal type)
- dock1 (dedicator of cytokinesis 1)
- klhl40 (kelch like family member 40)
- tnnt2 (troponin T2, cardiac type)
- ctnnd1 (catenin delta 1)
- csrp2 (cysteine and glycine rich protein 2)
- tmod2 (tropomodulin 2)
- nrap (nebulin related anchoring protein)
- speg (striated muscle enriched protein kinase)
- obscn (obscurin, cytoskeletal calmodulin and titin-interacting RhoGEF)
- hmcn1 (hemicentin 1)
- csrp1 (cysteine and glycine rich protein 1)
- nebl (nebulette)
- snx25 (sorting nexin 25)
- lmod3 (leiomodin 3)
- csrp3 (cysteine and glycine rich protein 3)
- myl9 (myosin light chain 9)
- tmod3 (tropomodulin 3)
- tcap (titin-cap)
- mylk3 (myosin light chain kinase 3)
- nrg1 (neuregulin 1)
- mybpc2 (myosin binding protein C2)
- actn1 (actinin alpha 1)
- flii (FLII actin remodeling protein)
- krt8 (keratin 8, gene 1)
- acta1 (actin, alpha 1, skeletal muscle)
- tnnt1 (troponin T1, slow skeletal type)
- fhod3 (formin-like 3)
- lmod2 (leiomodin 2)
- dock2 (dedicator of cytokinesis 2)

Identifier: GO:0051146
Parent terms: is a muscle cell differentiation
Child terms with annotated genes: myotube differentiation (8); striated muscle cell development (44); cardiac muscle cell differentiation (13)
